# ADIPONECTIN LEVELS

Organism: Homo sapiens
Source: Enrichr library GWAS Catalog 2025
Set type: genes mapped to variants associated with a trait
Resource: https://www.ebi.ac.uk/gwas

Genes (53):
HCAR2, CREG2, KCNK9, TENT2, STAB1, LEKR1, VWA3B, FSCN3, FGFR2, DNAH10, ARL15, NRXN3, ADIPOQ, TMEM192, FAM13A, SLC38A8, FRMD4A, GNL3, MAP3K20, PDE3A, HCRTR1, CLIP1, OR8S1, HIVEP2, KNG1,
CMIP, HPS5, TSC22D2, WDR11, GIMAP7, PTPRK, LALBA, LYPLAL1, CDH13, PDE3B, DALRD3, HERC2, IRS1, PEPD, FER, SNX13, ATP6V0A2, NPY, SYT1, VAT1L, ADGRB3, VEGFA, TRIB1, RIC8B, KIF9,
RAB40C, ZNF664, SASS6
